# StemCell_Filippov07_15genes

Organism: Homo sapiens
Source: GeneSigDB
Tissue: Stem Cell
Study organism: Human
Platform: Affymetrix human genome U133 (HG-U133A and HG-133B)
Source paper: PMID 17699766, Table1a1

Table 1a. List of genes up-regulated in U2OSE6AS cells *Gene names represent gene symbols according to the HUGO Gene Nomenclature Committee. cGene annotation is based on the GeneOntology Consortium (http://www.geneontology.org/) and Affymetrix NetAffx Analysis Center (http://www.affymetrix.com/analysis/netaffx/index.affx).

Genes (14):
- ATF3 (activating transcription factor 3)
- BTG2 (BTG anti-proliferation factor 2)
- CPM (carboxypeptidase M)
- FBXW7 (F-box and WD repeat domain containing 7)
- GPR87 (G protein-coupled receptor 87)
- MCM10 (minichromosome maintenance 10 replication initiation factor)
- MDM2 (MDM2 proto-oncogene)
- PMAIP1 (phorbol-12-myristate-13-acetate-induced protein 1)
- PPM1D (protein phosphatase, Mg2+/Mn2+ dependent 1D)
- RALGDS (ral guanine nucleotide dissociation stimulator)
- SESN2 (sestrin 2)
- TOB1 (transducer of ERBB2, 1)
- TP53INP1 (tumor protein p53 inducible nuclear protein 1)
- TTC17 (tetratricopeptide repeat domain 17)
